Disease: anterior uveitis
Species: Mus musculus
Database: Alliance of Genome Resources disease annotations
Description: Inflammation of the anterior uvea comprising the iris, angle structures, and the ciliary body. Manifestations of this disorder include ciliary injection, exudation into the anterior chamber, iris changes, and adhesions between the iris and lens (posterior synechiae). Intraocular pressure may be increased or reduced.
Identifier: DOID:1407
Parent terms: is a panuveitis
Child terms with annotated genes: Behcet's disease (87); iridocyclitis (4)
Evidence codes: IEA electronic annotation

Associated genes (35):
- H2-Q10 (histocompatibility 2, Q region locus 10): implicated via orthology, IEA based on HLA-B (Hsa)
- Thbd (thrombomodulin): implicated via orthology, IEA based on THBD (Hsa)
- Akr1b1 (aldo-keto reductase family 1 member B): implicated via orthology, IEA based on Akr1b1 (Rno)
- Nos2 (nitric oxide synthase 2, inducible): marker via orthology, IEA based on Nos2 (Rno)
- Ccl3 (C-C motif chemokine ligand 3): marker via orthology, IEA based on Ccl3 (Rno)
- H2-Q7 (histocompatibility 2, Q region locus 7): implicated via orthology, IEA based on HLA-B (Hsa)
- Serpinf1 (serine (or cysteine) peptidase inhibitor, clade F, member 1): marker via orthology, IEA based on Serpinf1 (Rno)
- C3 (complement component 3): marker via orthology, IEA based on C3 (Hsa), C3 (Rno)
- Cd59a (CD59a antigen): implicated via orthology, IEA based on Cd59b (Rno)
- H2-M10.4 (histocompatibility 2, M region locus 10.4): implicated via orthology, IEA based on HLA-B (Hsa)
- H2-Q2 (histocompatibility 2, Q region locus 2): implicated via orthology, IEA based on HLA-B (Hsa)
- H2-D1 (histocompatibility 2, D region locus 1): implicated via orthology, IEA based on HLA-B (Hsa)
- Cfb (complement factor B): marker via orthology, IEA based on CFB (Hsa)
- H2-Q1 (histocompatibility 2, Q region locus 1): implicated via orthology, IEA based on HLA-B (Hsa)
- Tlr2 (toll-like receptor 2): implicated via orthology, IEA based on TLR2 (Hsa)
- H2-M10.1 (histocompatibility 2, M region locus 10.1): implicated via orthology, IEA based on HLA-B (Hsa)
- Ccl12 (C-C motif chemokine ligand 12): implicated via orthology, IEA based on CCL2 (Hsa) | marker via orthology, IEA based on CCL2 (Hsa)
- H2-M3 (histocompatibility 2, M region locus 3): implicated via orthology, IEA based on HLA-B (Hsa)
- H2-M2 (histocompatibility 2, M region locus 2): implicated via orthology, IEA based on HLA-B (Hsa)
- Tnf (tumor necrosis factor): implicated via orthology, IEA based on TNF (Hsa)
- Cfhr4 (complement factor H-related 4): implicated via orthology, IEA based on CFH (Hsa)
- Cd59b (CD59b antigen): implicated via orthology, IEA based on Cd59b (Rno)
- Cfh (complement component factor h): implicated via orthology, IEA based on CFH (Hsa)
- H2-Q4 (histocompatibility 2, Q region locus 4): implicated via orthology, IEA based on HLA-B (Hsa)
- H2-T23 (histocompatibility 2, T region locus 23): implicated via orthology, IEA based on HLA-B (Hsa)
- C2 (complement C2): implicated via orthology, IEA based on C2 (Hsa)
- Ccr5 (C-C motif chemokine receptor 5): marker via orthology, IEA based on Ccr5 (Rno)
- H2-L (histocompatibility 2, D region locus L): implicated via orthology, IEA based on HLA-B (Hsa)
- H2-M10.2 (histocompatibility 2, M region locus 10.2): implicated via orthology, IEA based on HLA-B (Hsa)
- Tlr4 (toll-like receptor 4): implicated via orthology, IEA based on TLR4 (Hsa)
- Ccl2 (C-C motif chemokine ligand 2): marker via orthology, IEA based on Ccl2 (Rno); IEA based on CCL2 (Hsa) | implicated via orthology, IEA based on CCL2 (Hsa); IEA based on CCL2 (Hsa), Ccl2 (Rno)
- Il1rn (interleukin 1 receptor antagonist): marker via orthology, IEA based on Il1rn (Rno) | implicated via orthology, IEA based on IL1RN (Hsa)
- H2-Q8 (histocompatibility 2, Q region locus 8): implicated via orthology, IEA based on HLA-B (Hsa)
- H2-K1 (histocompatibility 2, K1, K region): implicated via orthology, IEA based on HLA-B (Hsa)
- H2-Q6 (histocompatibility 2, Q region locus 6): implicated via orthology, IEA based on HLA-B (Hsa)

Further genes annotated to more specific terms (64):
Vwf, Itgam, Fas, Fut2, Tlr3, Stat4, Itga2, H2-Eb2, Il10, Fcgr4, Il6, Nod2, Abcb1a, Mmp2, Cat, Dhcr7, H2-Ab1, Tgfb1, Il2, Tnfrsf1a, Il1a, Serpine1, Il4, Slc11a1, Edn1,
Mir155, Adipoq, Ptpn22, Ace, Vegfa, Mmp9, Proz, H2-Eb1, Irf8, H2-DMa, Crp, Cpb2, Il18, Ctla4, Nat1, Hmox1, Mbl2, H2-DMb2, Abcb1b, Vim, Icam1, Stat3, Il1b, Sod1, Cyp1a1,
Ikbkg, Il21r, Cd40lg, Il17a, Fut2b, F5, Nat3, Nat2, H2-DMb1, Ifng, Il23r, Nos3, Pon1, Vdr
